# trans-4-hydroxy-L-proline catabolic process

Organism: Mus musculus
Source: Gene Ontology annotations
Aspect: biological process
Evidence codes: IEA electronic annotation; IMP mutant phenotype; ISO sequence orthology

The chemical reactions and pathways resulting in the breakdown of trans-4-hydroxy-L-proline.

Genes annotated directly (4):
- Prodh2 (proline dehydrogenase (oxidase) 2): involved in, IMP PMID:31821850
- Got2 (glutamatic-oxaloacetic transaminase 2, mitochondrial): involved in, ISO PMID:14170323
- Hoga1 (4-hydroxy-2-oxoglutarate aldolase 1): involved in, IMP PMID:26428388; IEA; ISO
- Aldh4a1 (aldehyde dehydrogenase 4 family, member A1): involved in, ISO PMID:500817

Identifier: GO:0019470
Synonyms: 4-hydroxyproline breakdown; 4-hydroxyproline catabolism; 4-hydroxyproline degradation
Parent terms: is a amino acid catabolic process; is a modified amino acid catabolic process; is a non-proteinogenic amino acid catabolic process
